1,5-anhydro-D-fructose reductase activity
Canis lupus familiaris, Gene Ontology annotations

Catalysis of the reaction: 1,5-anhydro-D-glucitol + NADP+ = 1,5-anhydro-D-fructose + H+ + NADPH.

Identifier: GO:0050571
Parent terms: is a oxidoreductase activity, acting on the CH-OH group of donors, NAD or NADP as acceptor
Aspect: molecular function
Evidence codes: IEA electronic annotation

Genes annotated directly (1):
- AKR1E2 (aldo-keto reductase family 1 member E2): enables, IEA
